microRNA set: Gabrg1
Species: Mus musculus
Database: miEAA, miRTarBase mature

microRNAs (3):
- mmu-miR-223-3p
- mmu-miR-340-5p
- mmu-miR-425-5p
